# Glial cell, Skin

Organism: Mus musculus
Source: CellMarker 2.0
Tissue: Skin
Condition: normal

Marker genes (4):
- Cdh19 (cadherin 19, type 2): experiment (PMID 34108685)
- Fign (fidgetin): experiment (PMID 34108685)
- Gpr17 (G protein-coupled receptor 17): experiment (PMID 34108685)
- Lgi4 (leucine-rich repeat LGI family, member 4): experiment (PMID 34108685)

Cell Ontology: CL:0000125
Papers: Tracing the origin of hair follicle stem cells. Nature 2021 (PMID 34108685)
